Set: neoplasia of the pleura
Species: Homo sapiens
Database: Harmonizome dataset GWASdb SNP-Phenotype Associations
Link: http://jjwanglab.org/gwasdb/gwasdb2/gwasdb2/go_trait/HP:0100527
Set type: phenotype
Association: gene-phenotype associations by manual GWAS curation
Measurement: genetic association by data aggregation from genome-wide association and other genetic association studies

Genes (9):
- PVT1 (Pvt1 oncogene)
- SLC7A14 (solute carrier family 7 member 14)
- THRB (thyroid hormone receptor beta)
- PLGRKT (plasminogen receptor with a C-terminal lysine)
- MMP14 (matrix metallopeptidase 14)
- CEP350 (centrosomal protein 350)
- ADAMTS2 (ADAM metallopeptidase with thrombospondin type 1 motif 2)
- ETV1 (ETS variant transcription factor 1)
- SHC4 (SHC adaptor protein 4)
